Compound: PMID29671355-Compound-25
Species: Homo sapiens
Database: DGIdb

Targets (11):
- HDAC5 (histone deacetylase 5): TTD
- HDAC9 (histone deacetylase 9): TTD
- HDAC10 (histone deacetylase 10): TTD
- HDAC3 (histone deacetylase 3): TTD
- HDAC4 (histone deacetylase 4): TTD
- HDAC11 (histone deacetylase 11): TTD
- HDAC8 (histone deacetylase 8): TTD
- HDAC6 (histone deacetylase 6): TTD
- HDAC7 (histone deacetylase 7): TTD
- HDAC1 (histone deacetylase 1): TTD
- HDAC2 (histone deacetylase 2): TTD
